GNAS-AS1
Homo sapiens, miEAA, NPInter mature

microRNAs (44):
- hsa-miR-103a-2-5p
- hsa-miR-106a-3p
- hsa-miR-130a-3p
- hsa-miR-130b-3p
- hsa-miR-136-3p
- hsa-miR-152-3p
- hsa-miR-154-3p
- hsa-miR-18a-3p
- hsa-miR-199a-5p
- hsa-miR-199b-5p
- hsa-miR-217-5p
- hsa-miR-221-3p
- hsa-miR-27b-3p
- hsa-miR-28-3p
- hsa-miR-301a-3p
- hsa-miR-301b-3p
- hsa-miR-3139
- hsa-miR-324-3p
- hsa-miR-338-3p
- hsa-miR-340-5p
- hsa-miR-3666
- hsa-miR-375-3p
- hsa-miR-378a-5p
- hsa-miR-378b
- hsa-miR-378c
- hsa-miR-378d
- hsa-miR-378e
- hsa-miR-378f
- hsa-miR-378h
- hsa-miR-378i
- hsa-miR-422a
- hsa-miR-4295
- hsa-miR-450a-1-3p
- hsa-miR-454-3p
- hsa-miR-485-3p
- hsa-miR-487a-3p
- hsa-miR-495-3p
- hsa-miR-532-3p
- hsa-miR-539-3p
- hsa-miR-5688
- hsa-miR-665
- hsa-miR-6835-3p
- hsa-miR-708-3p
- hsa-miR-874-3p
